Organism: Arabidopsis thaliana
Source: Gene Ontology annotations
Aspect: biological process
Evidence codes: IBA biological aspect of ancestor

Genes annotated directly (3):
- ATSPO11-1 (Spo11/DNA topoisomerase VI, subunit A protein): involved in, IBA
- RHL2 (Spo11/DNA topoisomerase VI, subunit A protein): involved in, IBA
- SPO11-2 (sporulation 11-2): involved in, IBA

Further genes annotated to more specific terms (3):
- AT4G29560 (fanconi anemia group E protein FANCE protein)
- AT3G60310 (acyl-CoA synthetase family protein)
- AT5G65740 (zinc ion binding protein)

GO term: meiotic DNA double-strand break processing
The cell cycle process in which the 5' to 3' exonucleolytic resection of the DNA at the site of the break to form a 3' single-strand DNA overhang occurs. This takes place during meiosis.
Identifier: GO:0000706
Parent terms: is a DNA double-strand break processing; is a meiotic cell cycle process
Child terms with annotated genes: meiotic DNA double-strand break processing involved in reciprocal meiotic recombination (3)
